Organism: Homo sapiens
Source: Harmonizome dataset InterPro Predicted Protein Domain Annotations
Set type: protein domain
Association: protein-protein domain associations by sequence similarity to domain signatures
Measurement: association by computational motif search

Genes (14):
- AQP1 (aquaporin 1 (Colton blood group))
- AQP10 (aquaporin 10)
- AQP11 (aquaporin 11)
- AQP12A (aquaporin 12A)
- AQP12B (aquaporin 12B)
- AQP2 (aquaporin 2)
- AQP3 (aquaporin 3 (Gill blood group))
- AQP4 (aquaporin 4)
- AQP5 (aquaporin 5)
- AQP6 (aquaporin 6)
- AQP7 (aquaporin 7)
- AQP8 (aquaporin 8)
- AQP9 (aquaporin 9)
- MIP (major intrinsic protein of lens fiber)

Gene set: Aquaporin-like
Link: https://www.ebi.ac.uk/interpro/entry/IPR023271
